OLFML2B (Homo sapiens): relations recorded in curated interaction databases

OLFML2B interacts with CHSY1 (BioGRID) [PMID 33961781]; DDX39A (BioGRID) [PMID 32393512]; DNAJC3 (BioGRID) [PMID 33961781]; ERF (BioGRID) [PMID 33961781]; H2AC12 (IntAct/BioGRID) [PMID 30021884]; HSPA5 (BioGRID) [PMID 33961781]; LONP2 (BioGRID) [PMID 33961781]; NEDD8 (BioGRID) [PMID 33665565]; PRC1 (BioGRID) [PMID 31586073]; VIRMA (BioGRID) [PMID 29507755].